Organism: Danio rerio
Source: ZFIN single-gene phenotypes, by affected structure or process
Aspect: biological process

Genes whose perturbation gives this phenotype (4):
- brca2 (BRCA2 DNA repair associated): (decreased occurrence) brca2<zf1074/zf1074> ZDB-PUB-170607-8; (decreased occurrence) WT + MO3-brca2 ZDB-PUB-170607-8; (decreased occurrence) WT + MO2-brca2 ZDB-PUB-170607-8
- nphs1 (NPHS1 adhesion molecule, nephrin): (disrupted) li4Tg + MO3-nphs1 ZDB-PUB-190604-6; (disrupted) WT + MO2-nphs1 ZDB-PUB-140213-9
- nphs2 (NPHS2 stomatin family member, podocin): (disrupted) WT + MO3-nphs2 ZDB-PUB-140213-9
- pals1a (protein associated with LIN7 1, MAGUK p55 family member a): (process quality) pals1a<m520/m520> ZDB-PUB-130125-3

Further genes annotated to more specific terms (9):
abrab, apol1, osr1, podxl, tbx16, tbxta, tdgf1, tnnt2a, wt1a

Phenotype: pronephric glomerulus development
The progression of the glomerulus of the pronephric kidney over time from its initial formation until its mature state. The pronephric glomerulus is part of the pronephric nephron and is restricted to one body segment.
Identifier: GO:0039021
Parent terms: is a glomerulus development; part of pronephric nephron development
Child terms with annotated genes: pronephric glomerulus morphogenesis (9)
